microRNA set: Tor3a
Species: Mus musculus
Database: miEAA, miRTarBase mature

microRNAs (1):
- mmu-miR-124-3p
